Ferroptosis suppressors, FerrDb: gene and evidence
Organism: Homo sapiens

PDIA4: Downregulation of PDIA4 increased the sensitivity to ferroptosis, while ectopic overexpression of PDIA4 conferred ferroptosis resistance to RCCs [PDIA4 promotes ATF4, ATF4 promotes SLC7A11, SLC7A11 inhibits Ferroptosis; validated; PMID 36906674]
PFKFB2: PFKFB2 inhibits ferroptosis in myocardial ischemia/reperfusion injury through adenosine monophosphate-activated protein kinase activation [PFKFB2 promotes AMPK, AMPK inhibits Ferroptosis; validated; PMID 37155368]
ZEB1-AS1: ZEB1-AS1 attenuated ferroptosis of cancer cells by modulating miR-429/BGN axis [ZEB1-AS1 inhibits miR-429, miR-429 inhibits BGN, BGN inhibits Ferroptosis; validated; PMID 37128782]
BGN: We validated that miR-429 induced and BGN-repressed ferroptosis in cancer cells [BGN inhibits Ferroptosis; validated; PMID 37128782]
B3GNT3: Knockout of B3GNT3 or deletion of enzymatically active B3GNT3 sensitizes PDAC cells to ferroptosis [B3GNT3 promotes SLC3A2, SLC3A2 inhibits Ferroptosis; validated; PMID 37479744]
TRIM26: TRIM26 suppresses ferroptosis in glioma cells [TRIM26 promotes GPX4, GPX4 inhibits Ferroptosis; validated; PMID 37872147]
IGF2BP2: IGF2BP2 augmented the GPX4 expression by the m6A modification to weaken UC progression via suppressing ferroptosis [IGF2BP2 promotes GPX4, GPX4 inhibits Ferroptosis; validated; PMID 38039694] IGF2BP2 inhibits ferroptosis in HG-treated NMVCs via activating SPOP-induced VDAC3 degradation [IGF2BP2 promotes SPOP, SPOP inhibits VDAC3, VDAC3 promotes Ferroptosis; validated; PMID 39549880]
SPINK4: SPINK4 promotes colorectal cancer cell proliferation and inhibits ferroptosis [SPINK4 inhibits Ferroptosis; validated; PMID 37013514]
USP7: HMOX-1 or USP7 overexpression promoted motor function recovery, ameliorated spinal cord damage, increased NeuN expression, and blocked the occurrence of ferroptosis in SCI rat models [USP7 promotes HMOX-1, HMOX-1 inhibits Ferroptosis; validated; PMID 37257587] Blocking Ubiquitin-Specific Protease 7 Induces Ferroptosis in Gastric Cancer via Targeting Stearoyl-CoA Desaturase [USP7 promotes SCD, SCD inhibits Ferroptosis; validated; PMID 38460164]
LDLR: Functionally, PAQR3 overexpression or LDLR knockdown restrained DLBCL cell proliferation and enhanced ferroptosis [LDLR promotes (PI3K/AKT), (PI3K/AKT) inhibits Ferroptosis; validated; PMID 37690092]
circSEPT9: circSEPT9 overexpression reduces DDP chemosensitivity of TNBC cells by inhibiting ferroptosis [circSEPT9 promotes  GCH1, GCH1 inhibits Ferroptosis; validated; PMID 38040194]
SLC27A4: Silencing SLC27A4 promotes sorafenib-induced ferroptosis in HCC in vitro [SLC27A4 inhibits Ferroptosis; validated; PMID 36924851]
HACE1: HACE1 inhibited ferroptosis and mitochondrial damage in vitro model [HACE1 promotes NRF2, NRF2 inhibits Ferroptosis; validated; PMID 38070140]
AIM2: Above all, we believed that AIM2 inhibited ferroptosis in RCC [AIM2 inhibits ACSL4, ACSL4 promotes Ferroptosis; validated; PMID 36923928]
CircSnx12: According to our findings, circSnx12 ameliorates cisplatin resistance by blocking ferroptosis via a miR-194-5p/SLC7A11 pathway [CircSnx12 inhibits miR-194-5p, miR-194-5p inhibits SLC7A11, SLC7A11 inhibits Ferroptosis; validated; PMID 36617466]
MIR21: miR-21-5p Inhibits Ferroptosis in Hepatocellular Carcinoma Cells by Regulating the AKT/mTOR Signaling Pathway through MELK [MIR21 promotes MELK, MELK promotes (AKT/mTOR), (AKT/mTOR) inhibits Ferroptosis; validated; PMID 37008632]
MELK: MELK Inhibits Ferroptosis in Hepatocellular Carcinoma Cells via AKT/mTOR [MELK promotes (AKT/mTOR), (AKT/mTOR) inhibits Ferroptosis; validated; PMID 37008632]
DUXAP8: Loss of LncRNA DUXAP8 synergistically enhanced sorafenib induced ferroptosis in hepatocellular carcinoma via SLC7A11 de-palmitoylation [DUXAP8 promotes SLC7A11, SLC7A11 inhibits Ferroptosis; validated; PMID 37337470]
IL33: In summary, we propose for the first time that IL-33 derived from macrophages can inhibit ferroptosis in eESCs by upregulating SLC7A11 expression through the p38/JNK/ATF3 pathway [IL-33 promotes ST2, ST2 inhibits (p38/JNK/ATF3), (p38/JNK/ATF3) inhibits SLC7A11, SLC7A11 inhibits Ferroptosis; validated; PMID 37816731]
SETD1A: Silencing SETD1A reduced tumor volume and weight and positive rate of ki67 and increased ferroptosis through the HOXC-AS3/EP300 axis [SETD1A promotes (HOXC-AS3/EP300), (HOXC-AS3/EP300) inhibits Ferroptosis; validated; PMID 37548102]
HOXC-AS3: Overexpression of HOXC-AS3 or EP300 reversed the promotion of silencing SETD1A on NSCLC cell ferroptosis [HOXC-AS3 inhibits Ferroptosis; validated; PMID 37548102]
EP300: Overexpression of HOXC-AS3 or EP300 reversed the promotion of silencing SETD1A on NSCLC cell ferroptosis [EP300 inhibits Ferroptosis; validated; PMID 37548102] Knockdown of P300 promoted ferroptosis of HASMCs [EP300 inhibits HIF-1α, HIF-1α promotes HMOX1, HMOX1 promotes Ferroptosis; validated; PMID 37415103]
MIR17HG: MSC-exosomal miR-17–92 promotes wound healing by inducing angiogenesis and inhibiting ferroptosis [MIR17HG inhibits Ferroptosis; validated; PMID 37269748]
HJURP: Inhibition of HJURP attenuated the proliferation and ferroptosis inhibition in NFE2L1 upregulated cells [HJURP inhibits Ferroptosis; validated; PMID 37848756]
PARL: Our results suggest that mitochondrial defects induced by PARL depletion act as an initiating trigger for ferroptosis in primary spermatocytes through simultaneous effects on GPX4 and CoQ – two major inhibitors of ferroptosis [PARL promotes (GPX4/CoQ), (GPX4/CoQ) inhibits Ferroptosis; validated; PMID 37505079] PARL and STARD7 protect cells against ferroptosis [PARL inhibits Ferroptosis; validated; PMID 36658222]
